Organism: Homo sapiens
Source: Harmonizome dataset PFOCR Pathway Figure Associations 2024
Set type: pathway
Association: protein-pathway associations extracted from figures in published literature
Measurement: association by literature curation

Genes (9):
- WNT1 (Wnt family member 1)
- APC (APC regulator of Wnt signaling pathway)
- WNT10B (Wnt family member 10B)
- MYC (MYC proto-oncogene, bHLH transcription factor)
- CTNNB1 (catenin beta 1)
- FGF3 (fibroblast growth factor 3)
- ERBB2 (erb-b2 receptor tyrosine kinase 2)
- DVL1 (dishevelled segment polarity protein 1)
- GSK3B (glycogen synthase kinase 3 beta)

Gene set: PMC1867237__F3
ErbB/Ras pathway and Wnt pathway (Pathway Figure Optical Character Recognition, )
Study: PMC1867237
Link: https://pfocr.wikipathways.org/figures/PMC1867237__F3.html
